Chloride channel protein ClC-Kb (ClC-K2)
Therapeutic Target Database, literature-reported target

Gene: CLCNKB
Synonyms: ClC-K2; Chloride channel Kb
Class: Chloride channel
Function: Voltage-gated chloride channel. Chloride channels have several functions including the regulation of cell volume; membrane potential stabilization, signal transduction and transepithelial transport. May be important in urinary concentrating mechanisms.

Drugs by highest clinical status
Investigative: 3-phenyl-CPP (blocker (channel blocker)); DIDS (blocker (channel blocker))
